# female sex determination

Organism: Drosophila melanogaster
Source: Gene Ontology annotations
Aspect: biological process
Evidence codes: IDA direct assay; IMP mutant phenotype

The specification of female sex of an individual organism.

Genes annotated directly (8):
- da (daughterless): involved in, IMP PMID:28675155
- Hakai (hakai): involved in, IMP PMID:33846330; IMP PMID:34145251
- Mettl14 (Methyltransferase like 14): involved in, IMP PMID:28675155; IMP PMID:33846330
- Mettl3 (Methyltransferase like 3): involved in, IMP PMID:28675155; IMP PMID:33846330
- stil (stand still): involved in, IMP PMID:9093851
- Sxl (Sex lethal): involved in, IDA PMID:10617208; IDA PMID:1690860; IDA PMID:2503251; IMP PMID:28675155; 2 more
- tra (transformer): involved in, IDA PMID:1690860; IDA PMID:2503251; IMP PMID:3030733; IDA PMID:7680770
- tra2 (transformer 2): involved in, IMP PMID:2116360; IMP PMID:2120049

Further genes annotated to more specific terms (12):
CG14545 CG17202 dsx EcR fl(2)d her ix otu qkr58E-2 snf tai zld

Identifier: GO:0030237
Parent terms: is a sex determination; part of multicellular organism development
Child terms with annotated genes: female germ-line sex determination (6); female somatic sex determination (8)
